Organism: Homo sapiens
Source: DrugCentral

Targets (14):
- ABCB1 (ATP binding cassette subfamily B member 1): pIC50 4.728; transporter
- AOX1 (aldehyde oxidase 1): pIC50 5.509; enzyme
- CHRM1 (cholinergic receptor muscarinic 1): pIC50 6.95; gpcr
- CHRM2 (cholinergic receptor muscarinic 2): pKi 7.222; gpcr
- CHRM3 (cholinergic receptor muscarinic 3): pKi 8.222; gpcr
- HRH1 (histamine receptor H1): pKi 8.829; gpcr
- HTR2A (5-hydroxytryptamine receptor 2A): antagonist; mechanism of action; pKi 7.541; gpcr
- HTR2B (5-hydroxytryptamine receptor 2B): pKi 6.812; gpcr
- HTR2C (5-hydroxytryptamine receptor 2C): antagonist; pKi 7.244; gpcr
- HTR6 (5-hydroxytryptamine receptor 6): pKi 6.839; gpcr
- HTR7 (5-hydroxytryptamine receptor 7): pKi 6.821; gpcr
- RET (ret proto-oncogene): pIC50 6.52; kinase
- SLC6A2 (solute carrier family 6 member 2): pKi 7.444; transporter
- SLC6A4 (solute carrier family 6 member 4): pKi 6.967; transporter

Compound: cyclobenzaprine
